# nucleobase transmembrane transporter activity

Organism: Saccharomyces cerevisiae S288C
Source: Gene Ontology annotations
Aspect: molecular function
Evidence codes: IBA biological aspect of ancestor; IDA direct assay; IEA electronic annotation; IMP mutant phenotype

Enables the transfer of a nucleobase, any nitrogenous base that is a constituent of a nucleoside, nucleotide, or nucleic acidfrom one side of a membrane to the other.

Genes annotated directly (4):
- FCY2 (purine-cytosine permease): enables, IDA PMID:9092500; IBA; IEA
- FUN26 (nucleoside transmembrane transporter FUN26): enables, IDA (has input cytosine) PMID:25035431; IDA (has input adenine) PMID:25035431; IDA (has input guanosine) PMID:25035431; IDA (has input hypoxanthine) PMID:25035431; 4 more
- FCY22 (purine-cytosine permease): enables, IMP PMID:16845689; IBA; IEA
- FCY21 (purine-cytosine permease): enables, IMP PMID:16845689; IBA; IEA

Further genes annotated to more specific terms (3):
- FUI1 (uridine permease)
- DAL4 (allantoin permease)
- FUR4 (uracil permease)

Identifier: GO:0015205
Parent terms: is a transmembrane transporter activity
Child terms with annotated genes: pyrimidine nucleobase transmembrane transporter activity (3); nucleobase:monoatomic cation symporter activity (3)
